Gene list: MP:0004792 abnormal synaptic vesicle number
Species: Mus musculus
Database: Enrichr library MGI Mammalian Phenotype 2017
Set type: genes associated with a phenotype

Genes (30):
Ap1s2 Bsn C3 Cacng2 Camk2a Dnajc6 Dnm1 Erc2 Fgf22 Fgf7 Fgfr2 Gdi1 Kif1a Madd Map6 Mecp2 Pfn2 Nbea Nedd4 Pacsin1 Pcdh17 Pclo Slc17a6 Slc17a7 Snap91
Stx1a Stx1b Syn2 Tnr Unc13a
